Organism: Mus musculus
Source: MSigDB 2026.2.Mm, GO biological process

Members (453):
Abca1, Abl1, Abr, Ace, Acod1, Acp5, Adam17, Adam9, Adamts13, Adh5, Adipor2, Adm, Ahr, Aicda, Akap8, Akirin2, Akt1, Alad, Alpl, Ankrd1, Arid5a, Ass1, Atp4b, Axl, B2m,
Bcl10, Bcr, Bdkrb1, Bin1, Blvra, Bmp6, Bpi, Btk, C1qtnf4, C5ar1, Cactin, Camp, Capn2, Card9, Casp1, Casp3, Casp4, Casp7, Casp9, Ccl2, Ccl27a, Ccl28, Ccr5, Ccr7, Cd14,
Cd180, Cd200, Cd24a, Cd300lb, Cd36, Cd55, Cd55b, Cd6, Cd68, Cd80, Cd84, Cd86, Cd96, Cdc73, Cdk19, Cdk4, Cebpb, Cebpe, Cfh, Chmp5, Cited1, Cldn1, Cmpk2, Cnr1, Cnr2,
Col6a1, Cps1, Cr2, Ctr9, Ctsg, Cx3cl1, Cx3cr1, Cxcl10, Cxcl13, Cxcl15, Cxcl16, Cxcl2, Cxcl3, Cxcl5, Cxcl9, Cyp1a1, Cyp27b1, Cyrib, Dab2ip, Defa2, Defa3, Defb21, Defb25, Dusp10, E2f1,
Edn1, Ednra, Ednrb, Efnb2, Eif2ak2, Elane, Ephb2, Epo, Epsti1, Erbin, Esr2, Extl3, F2r, Fasl, Fbxo3, Fcgr2b, Fcgr4, Fer, Fgf10, Firre, Fmo1, Fos, Fosl2, Foxp1, Foxp3,
Fzd5, Gata1, Gbp10, Gbp2, Gbp2b, Gbp3, Gbp5, Gbp6, Gch1, Gfi1, Ggt1, Ghsr, Git1, Gm45837, Gnrh1, Gpr31b, Gpx1, Gpx4, Gsk3a, Gsk3b, Gstcd, Gstp1, H2-M3, Hadhb, Havcr1,
Havcr2, Hdac1, Hmgb1, Hmgb2, Hmgcs2, Hnrnpa0, Hpgd, Hsf1, Hsp90aa1, Hspd1, Ido1, Ifnar1, Ifng, Igkj1, Igtp, Ikbip, Il10, Il12a, Il12b, Il12rb2, Il18, Il1a, Il1b, Il1f10, Il23r,
Il36a, Il36b, Il36g, Il36rn, Il6, Inava, Irak1, Irak2, Irak3, Irak4, Irf3, Irf5, Irf8, Irgm1, Irgm2, Itgav, Jak2, Jun, Jund, Kcnj8, Klrk1, Kmo, Lbp, Lcn10, Lcn2,
Ldoc1, Letmd1, Lgals9, Lias, Lilrb4a, Litaf, Lta, Ltf, Ly86, Ly96, Lyn, Malt1, Map2k3, Map2k7, Mapk1, Mapk14, Mapk3, Mapk8, Mapkapk2, Mapkapk3, Mef2c, Mgst1, Mgst2, Mif, Mir107,
Mir10a, Mir125a, Mir139, Mir140, Mir142, Mir146, Mir146b, Mir147, Mir150, Mir155, Mir15a, Mir16-2, Mir181a-1, Mir181a-2, Mir181b-2, Mir181c, Mir182, Mir184, Mir193a, Mir194-1, Mir194-2, Mir199a-1, Mir199a-2, Mir200c, Mir202,
Mir205, Mir210, Mir217, Mir223, Mir224, Mir23b, Mir24-1, Mir24-2, Mir26a-1, Mir26a-2, Mir26b, Mir27a, Mir293, Mir29a, Mir29b-1, Mir29b-2, Mir30b, Mir30c-1, Mir30c-2, Mir30d, Mir323, Mir342, Mir345, Mir350, Mir381,
Mir383, Mir409, Mir425, Mir431, Mir433, Mir467d, Mir484, Mir486, Mir494, Mir500, Mir501, Mir511, Mir598, Mir672, Mir7-1, Mir7-2, Mir7b, Mir98, Mirlet7a-2, Mirlet7g, Mmp8, Mpo, Mrc1, Mtdh, Myd88,
Naglu, Ncf2, Ncl, Nfkb1, Nfkb2, Nfkbia, Nfkbib, Nfkbil1, Nfkbiz, Nkx2-1, Nlrc3, Nlrp3, Noct, Nod2, Nos1, Nos2, Nos3, Notch1, Nqo1, Nr1d1, Nr1h3, Nr1h4, Nr1i2, Nr2c2, Nr4a1,
Nuggc, Ogt, Oprk1, Otud5, P2rx7, Pabpn1, Paf1, Palm3, Pck1, Pck2, Pdcd4, Pde4b, Pde4d, Peli1, Penk, Pf4, Plaa, Plcg2, Plscr1, Plscr2, Plscr3, Plscr4, Ppard, Ppm1e, Prdm1,
Prdx2, Prdx3, Prkca, Prkce, Prpf8, Ptafr, Ptger1, Ptger2, Ptger3, Ptger4, Ptgfr, Ptgir, Ptgs2, Ptpn11, Ptpn22, Ptpn6, Pxn, Pycard, Rac1, Rara, Reg3g, Rela, Ren1, Rhoa, Ripk2,
Rpl13a, Rps6ka3, S100a14, S100a8, Sash1, Sbno2, Scarb1, Scgb1a1, Scimp, Selenof, Selenos, Selenow, Serpine1, Sgms1, Shpk, Sirpa, Slc11a1, Slc12a2, Slc22a4, Slc7a5, Slco1b2, Slpi, Smad6, Snca, Sod2,
Spi1, Spon2, Srr, Ssc5d, Stap1, Star, Stat1, Stat5b, Tab2, Tap2, Tbxa2r, Tcf3, Tfap2a, Ticam1, Ticam2, Tifab, Tirap, Tlr1, Tlr2, Tlr4, Tlr6, Tlr9, Tnf, Tnfaip3, Tnfrsf11a,
Tnfrsf1a, Tnfrsf1b, Tnfsf4, Tnip1, Tnip2, Tnip3, Traf6, Trem2, Trib1, Trim12c, Trim30a, Trim30c, Trim30d, Trim41, Trim5, Trim6, Tspo, Tut4, Umod, Upf1, Vim, Wdr83, Wfdc21, Wnt5a, Xbp1,
Xiap, Zc3h12a, Zfp36

Gene list: GOBP_RESPONSE_TO_MOLECULE_OF_BACTERIAL_ORIGIN
response to molecule of bacterial origin
Exact source: GO:0002237
